microRNA set: UQCC3
Species: Homo sapiens
Database: miEAA, miRTarBase mature

microRNAs (18):
- hsa-miR-658
- hsa-miR-455-3p
- hsa-miR-1287-5p
- hsa-miR-6816-5p
- hsa-miR-6516-5p
- hsa-miR-6764-5p
- hsa-miR-1915-3p
- hsa-miR-25-5p
- hsa-miR-6086
- hsa-miR-302f
- hsa-miR-3135b
- hsa-miR-3180-3p
- hsa-miR-4537
- hsa-miR-6499-3p
- hsa-miR-16-5p
- hsa-miR-3196
- hsa-miR-377-5p
- hsa-miR-3180
